Organism: Mus musculus
Source: Gene Ontology annotations
Aspect: biological process
Evidence codes: IDA direct assay; IEA electronic annotation; IMP mutant phenotype; ISO sequence orthology

Genes annotated directly (6):
- Arx (aristaless related homeobox): involved in, IMP PMID:15930104
- Neurod1 (neurogenic differentiation 1): involved in, IMP PMID:9308961
- Neurog3 (neurogenin 3): involved in, IEA; ISO
- Pax4 (paired box 4): involved in, IMP PMID:15930104
- Percc1 (proline and glutamate rich with coiled coil 1): involved in, IDA PMID:31217582
- Rbm4 (RNA binding motif protein 4): acts upstream of or within, IMP PMID:23129807

Further genes annotated to more specific terms (29):
Ascl1, Bmp4, Bmp5, Bmp6, Cdh2, Cdk6, Dll1, Gata6, Ier3ip1, Insm1, Men1, Mir214, Mir375, Mir503, Mir541, Mir7-1, Mnx1, Nkx2-2, Nkx6-1, Pax6, Pdpk1, Pdx1, Reg1, Rfx3, Rfx6,
Sidt2, Smo, Vhl, Wnt5a

GO term: enteroendocrine cell differentiation
The process in which a relatively unspecialized cell acquires specialized structural and/or functional features of an enteroendocrine cell. Enteroendocrine cells are hormonally active epithelial cells in the gut that constitute the diffuse neuroendocrine system.
Identifier: GO:0035883
Parent terms: is a epithelial cell differentiation
Child terms with annotated genes: type B pancreatic cell differentiation (29); pancreatic A cell differentiation (8); pancreatic PP cell differentiation (2); stomach neuroendocrine cell differentiation (1); pancreatic epsilon cell differentiation (1); intestinal enterochromaffin enteroendocrine cell differentiation (1); intestinal type G enteroendocrine cell differentiation (1); intestinal type I enteroendocrine cell differentiation (1); intestinal type L enteroendocrine cell differentiation (1); intestinal type N enteroendocrine cell differentiation (1); intestinal type D enteroendocrine cell differentiation (2)
